Femorotibial_joint
Homo sapiens, Enrichr library Jensen TISSUES

Set type: genes or proteins expressed in a tissue or cell type
Resource: http://tissues.jensenlab.org/

Genes (9):
BOC, ACAN, MRRF, SLC25A32, OCLM, ADAMTS5, FCF1, NDNF, DPF2
